Gene list: LINC01725
Species: Homo sapiens
Database: Enrichr library lncHUB lncRNA Co-Expression
Set type: genes whose expression correlates most with the named gene across public RNA-seq samples
Resource: https://amp.pharm.mssm.edu/lnchub/

Genes (100):
- CPEB3 (cytoplasmic polyadenylation element binding protein 3)
- OR1L6 (olfactory receptor family 1 subfamily L member 6)
- OR51C1 (olfactory receptor family 51 subfamily C member 1)
- OR51F2 (olfactory receptor family 51 subfamily F member 2)
- CDR1 (cerebellar degeneration related 1)
- SHPRH (SNF2 histone linker PHD RING helicase)
- PRSS48 (serine protease 48)
- ZFHX3 (zinc finger homeobox 3)
- TUT7 (terminal uridylyl transferase 7)
- NOTCH2NLA (notch 2 N-terminal like A)
- KLKB1 (kallikrein B1)
- GOLGB1 (golgin B1)
- OR51I2 (olfactory receptor family 51 subfamily I member 2)
- OR11H12 (olfactory receptor family 11 subfamily H member 12)
- PNPLA7 (patatin like domain 7, lysophospholipase)
- ASH1L (ASH1 like histone lysine methyltransferase)
- POTEH (POTE ankyrin domain family member H)
- ELK4 (ETS transcription factor ELK4)
- ABCG5 (ATP binding cassette subfamily G member 5)
- MTHFS (methenyltetrahydrofolate synthetase)
- OR14A2 (olfactory receptor family 14 subfamily A member 2)
- AGXT (alanine--glyoxylate aminotransferase)
- ZCCHC2 (zinc finger CCHC-type containing 2)
- SRD5A2 (steroid 5 alpha-reductase 2)
- ZNF717 (zinc finger protein 717)
- UBN2 (ubinuclein 2)
- OR51A7 (olfactory receptor family 51 subfamily A member 7)
- RGPD4 (RANBP2 like and GRIP domain containing 4)
- RGPD8 (RANBP2 like and GRIP domain containing 8)
- NFIA (nuclear factor I A)
- SPRYD4 (SPRY domain containing 4)
- MACO1 (macoilin 1)
- ACTR3C (actin related protein 3C)
- PLGLB1 (plasminogen like B1)
- RGPD3 (RANBP2 like and GRIP domain containing 3)
- TTC6 (tetratricopeptide repeat domain 6)
- ALMS1 (ALMS1 centrosome and basal body associated protein)
- ABCA5 (ATP binding cassette subfamily A member 5)
- OR51S1 (olfactory receptor family 51 subfamily S member 1)
- OR51M1 (olfactory receptor family 51 subfamily M member 1)
- ZNF280D (zinc finger protein 280D)
- OR51B6 (olfactory receptor family 51 subfamily B member 6)
- THAP6 (THAP domain containing 6)
- HOMER2 (homer scaffold protein 2)
- KMT2C (lysine methyltransferase 2C)
- BTD (biotinidase)
- BLTP1 (bridge-like lipid transfer protein family member 1)
- DDI2 (DDI proteasomal shuttling factor 2)
- PDE11A (phosphodiesterase 11A)
- POTEM (POTE ankyrin domain family member M)
- NBPF19 (NBPF member 19)
- UTRN (utrophin)
- ZNF782 (zinc finger protein 782)
- ZNF577 (zinc finger protein 577)
- RORC (RAR related orphan receptor C)
- TMEM220 (transmembrane protein 220)
- SAR1B (secretion associated Ras related GTPase 1B)
- POTEG (POTE ankyrin domain family member G)
- ECHDC2 (enoyl-CoA hydratase domain containing 2)
- ZNF483 (zinc finger protein 483)
- OR51A4 (olfactory receptor family 51 subfamily A member 4)
- PBOV1 (prostate and breast cancer overexpressed 1)
- RGPD2 (RANBP2 like and GRIP domain containing 2)
- OR2A2 (olfactory receptor family 2 subfamily A member 2)
- OR51T1 (olfactory receptor family 51 subfamily T member 1)
- GBP7 (guanylate binding protein 7)
- OR52B6 (olfactory receptor family 52 subfamily B member 6)
- CCDC7 (coiled-coil domain containing 7)
- C11orf65 (chromosome 11 open reading frame 65)
- OCLM
- TAS2R3 (taste 2 receptor member 3)
- ZC3H6 (zinc finger CCCH-type containing 6)
- USF3 (upstream transcription factor family member 3)
- SPIN2A (spindlin family member 2A)
- RGPD6 (RANBP2 like and GRIP domain containing 6)
- TMEM192 (transmembrane protein 192)
- OR11H1 (olfactory receptor family 11 subfamily H member 1)
- ZNF587B (zinc finger protein 587B)
- OR5P3 (olfactory receptor family 5 subfamily P member 3)
- ZFX (zinc finger protein X-linked)
- STX17 (syntaxin 17)
- TAS2R39 (taste 2 receptor member 39)
- ZNF407 (zinc finger protein 407)
- OR51F1 (olfactory receptor family 51 subfamily F member 1)
- SPATA31G1 (SPATA31 subfamily G member 1)
- GDAP2 (ganglioside induced differentiation associated protein 2)
- DIP2C-AS1 (DIP2C antisense RNA 1)
- DMXL1 (Dmx like 1)
- POU5F2 (POU domain class 5, transcription factor 2)
- ST20-MTHFS (ST20-MTHFS readthrough)
- SARDH (sarcosine dehydrogenase)
- OR1L4 (olfactory receptor family 1 subfamily L member 4)
- OR52H1 (olfactory receptor family 52 subfamily H member 1)
- RGPD1 (RANBP2 like and GRIP domain containing 1)
- TBCEL (tubulin folding cofactor E like)
- BRAF (B-Raf proto-oncogene, serine/threonine kinase)
- ZBTB20 (zinc finger and BTB domain containing 20)
- OR51L1 (olfactory receptor family 51 subfamily L member 1)
- TNRC6B (trinucleotide repeat containing adaptor 6B)
- TAB3 (TGF-beta activated kinase 1 (MAP3K7) binding protein 3)
